RNA polymerase II CTD heptapeptide repeat S2 kinase activity
Schizosaccharomyces pombe, Gene Ontology annotations

Catalysis of the reaction: ATP + RNA polymerase II large subunit CTD heptapeptide repeat (consensus YSPTSPS) = ADP + H+ + RNA polymerase II large subunit phosphoserine (position 2).

Identifier: GO:0140834
Synonyms: RNA polymerase II C-terminal domain S2 kinase activity
Parent terms: is a RNA polymerase II CTD heptapeptide repeat kinase activity
Aspect: molecular function
Evidence codes: EXP inferred from experiment; IDA direct assay; IMP mutant phenotype; TAS traceable author statement

Genes annotated directly (3):
- srb10 (mediator complex cyclin-dependent protein kinase subunit Srb10): enables, TAS (has input rpb1) PMID:26219431
- lsk1 (P-TEFb-associated cyclin-dependent protein kinase Lsk1): enables, IMP (has input rpb1; part of positive regulation of 7-methylguanosine mRNA capping) PMID:19328067; IMP (has input rpb1; part of positive regulation of transcription elongation by RNA polymerase II) PMID:19328067; IDA (has input rpb1; part of positive regulation of conjugation with cellular fusion) PMID:20605454; IMP (has input rpb1) PMID:23122962
- cdk9 (P-TEFb-associated cyclin-dependent protein kinase Cdk9): enables, EXP (has input rpb1; part of positive regulation of transcription elongation by RNA polymerase II) PMID:19328067

Shown not to apply (1):
- cdk11 (Cdk11-cyclinL compex kinase subunit Cdk11): enables, IMP PMID:23122962
